microRNA set: positive regulation of autophagy in response to ER overload (GO:0034263)
Species: Mus musculus
Database: miEAA, GO Annotations indirect mature

microRNAs (26):
mmu-miR-500-3p, mmu-miR-3071-5p, mmu-miR-362-3p, mmu-miR-10a-5p, mmu-miR-17-5p, mmu-miR-501-3p, mmu-miR-338-5p, mmu-miR-106b-5p, mmu-miR-466k, mmu-miR-466l-5p, mmu-miR-1188-5p, mmu-miR-466i-5p, mmu-miR-205-5p, mmu-miR-541-5p, mmu-miR-466i-3p, mmu-miR-29b-3p, mmu-miR-24-3p, mmu-miR-878-5p, mmu-miR-344-3p, mmu-miR-329-3p, mmu-miR-1941-5p, mmu-miR-9-5p, mmu-miR-654-3p, mmu-miR-466q, mmu-miR-466d-5p,
mmu-miR-344c-3p
